# U6 snRNA binding

Organism: Canis lupus familiaris
Source: Gene Ontology annotations
Aspect: molecular function
Evidence codes: IBA biological aspect of ancestor; IEA electronic annotation

Binding to a U6 small nuclear RNA (U6 snRNA).

Genes annotated directly (3):
- A0A8I3PSY8: enables, IBA; IEA
- PRPF4 (pre-mRNA splicing tri-snRNP complex factor PRPF4): enables, IBA; IEA
- RBM22 (RNA binding motif protein 22): enables, IBA; IEA

Genes annotated directly: enables, IEA (71):
Canis lupus familiaris (dog) U4 spliceosomal RNA (ENSCAFG00030010470.1, ENSCAFG00040020387.1, ENSCAFG00845015596.1), Canis lupus familiaris (dog) U4 spliceosomal RNA (ENSCAFG00030010736.1, ENSCAFG00845020531.1), Canis lupus familiaris (dog) U4 spliceosomal RNA (ENSCAFG00030015098.1, ENSCAFG00030015110.1, ENSCAFG00040009057.1, ENSCAFG00845006766.1), Canis lupus familiaris (dog) U4 spliceosomal RNA (ENSCAFG00030015545.1, ENSCAFG00845021102.1), Canis lupus familiaris (dog) U4 spliceosomal RNA (ENSCAFG00030017028.1, ENSCAFG00845001016.1), Canis lupus familiaris (dog) U4 spliceosomal RNA (ENSCAFG00030023841.1, ENSCAFG00845020220.1), Canis lupus familiaris (dog) U4 spliceosomal RNA (ENSCAFG00030024910.1, ENSCAFG00040002305.1, ENSCAFG00845028032.1), Canis lupus familiaris (dog) U4 spliceosomal RNA (ENSCAFG00040006428.1, ENSCAFG00845001091.1), Canis lupus familiaris (dog) U4 spliceosomal RNA (ENSCAFG00040007190.1, ENSCAFG00845010912.1), Canis lupus familiaris (dog) U4 spliceosomal RNA (ENSCAFG00040024160.1, ENSCAFG00845020794.1), Canis lupus familiaris (dog) U4 spliceosomal RNA (ENSCAFG00040024354.1, ENSCAFG00845030732.1), Canis lupus familiaris (dog) U4 spliceosomal RNA (ENSCAFG00845010241.1), Canis lupus familiaris (dog) U4 spliceosomal RNA (ENSCAFG00845013338.1), Canis lupus familiaris (dog) U4 spliceosomal RNA (ENSCAFG00845018348.1), Canis lupus familiaris (dog) U4 spliceosomal RNA (ENSCAFG00845028186.1), LARP7, LOC119864049, LOC119864807, LOC119865261, LOC119865469, LOC119865472, LOC119865476, LOC119865492, LOC119866009, LOC119866469,
LOC119866471, LOC119866782, LOC119866784, LOC119866952, LOC119866954, LOC119866955, LOC119867240, LOC119867241, LOC119867666, LOC119867675, LOC119867677, LOC119867754, LOC119868680, LOC119868684, LOC119868695, LOC119868696, LOC119868697, LOC119868701, LOC119869445, LOC119869449, LOC119869450, LOC119869640, LOC119869641, LOC119869642, LOC119869947,
LOC119869948, LOC119870588, LOC119870591, LOC119871384, LOC119871727, LOC119871734, LOC119871735, LOC119872083, LOC119872439, LOC119872759, LOC119872764, LOC119873150, LOC119873522, LOC119873529, LOC119873535, LOC119873806, LOC119874103, LOC119874365, PRPF8, SART3, TUT1

Complexes and other annotated entities (26):
- familiaris (dog) lncRNA (ENSCAFG00000051070.1): enables, IEA
- familiaris (dog) lncRNA (ENSCAFG00000052304.1, ENSCAFG00845017390.1): enables, IEA
- familiaris (dog) lncRNA (ENSCAFG00000057430.1, ENSCAFG00845008787.1): enables, IEA
- familiaris (dog) lncRNA (ENSCAFG00845019871.1): enables, IEA
- familiaris (dog) U4 spliceosomal RNA (ENSCAFG00030002608.1): enables, IEA
- familiaris (dog) U4 spliceosomal RNA (ENSCAFG00030004823.1): enables, IEA
- familiaris (dog) U4 spliceosomal RNA (ENSCAFG00030007373.1): enables, IEA
- familiaris (dog) U4 spliceosomal RNA (ENSCAFG00030008306.1): enables, IEA
- familiaris (dog) U4 spliceosomal RNA (ENSCAFG00030012829.1): enables, IEA
- familiaris (dog) U4 spliceosomal RNA (ENSCAFG00030013838.1): enables, IEA
- familiaris (dog) U4 spliceosomal RNA (ENSCAFG00030015238.1): enables, IEA
- familiaris (dog) U4 spliceosomal RNA (ENSCAFG00030015613.1): enables, IEA
- familiaris (dog) U4 spliceosomal RNA (ENSCAFG00030016225.1): enables, IEA
- familiaris (dog) U4 spliceosomal RNA (ENSCAFG00030021093.1): enables, IEA
- familiaris (dog) U4 spliceosomal RNA (ENSCAFG00030022531.1): enables, IEA
- familiaris (dog) U4 spliceosomal RNA (ENSCAFG00030024447.1, ENSCAFG00040017635.1): enables, IEA
- familiaris (dog) U4 spliceosomal RNA (ENSCAFG00030024819.1): enables, IEA
- familiaris (dog) U4 spliceosomal RNA (ENSCAFG00030024870.1): enables, IEA
- familiaris (dog) U4 spliceosomal RNA (ENSCAFG00030025447.1): enables, IEA
- familiaris (dog) U4 spliceosomal RNA (ENSCAFG00040001539.1): enables, IEA
- familiaris (dog) U4 spliceosomal RNA (ENSCAFG00040003596.1): enables, IEA
- familiaris (dog) U4 spliceosomal RNA (ENSCAFG00040006409.1): enables, IEA
- familiaris (dog) U4 spliceosomal RNA (ENSCAFG00040012167.1): enables, IEA
- familiaris (dog) U4 spliceosomal RNA (ENSCAFG00040013158.1): enables, IEA
- familiaris (dog) U4 spliceosomal RNA (ENSCAFG00040016593.1): enables, IEA
- familiaris (dog) U4 spliceosomal RNA (ENSCAFG00040017106.1): enables, IEA

Further genes annotated to more specific terms (2):
- LSM3 (LSM3 homolog, U6 small nuclear RNA and mRNA degradation associated)
- METTL16 (methyltransferase 16, RNA N6-adenosine)

Identifier: GO:0017070
Parent terms: is a snRNA binding
Child terms with annotated genes: U6 snRNA 3'-end binding (2)
